# rno-miR-203b-3p

Organism: Rattus norvegicus
Source: miRDB v6.0
Method: targets predicted by MirTarget, scored from 50 to 100; a score above 80 is most likely real

Predicted targets, score 80 to 90 (23):
Pou6f2, Atxn2l, Mier1, Hnrnpd, Raph1, Faf1, Col3a1, R3hdm1, Mtf2, Pabir2, Dppa1, Gpatch1, Fmr1, Scyl2, Enpp4, Snx20, Cstf2, Tenm2, Cox11, Snx18, Rnf139, Faim2, Cep120

Predicted targets, score 90 to 100 (14):
- 1700009N14Rikl (RIKEN cDNA 1700009N14 gene like)
- Azin1 (antizyme inhibitor 1)
- Fst (follistatin)
- Kcna4 (potassium voltage-gated channel subfamily A member 4)
- Klhl11 (kelch-like family member 11)
- Klhl38 (kelch-like family member 38)
- Mbnl2 (muscleblind-like splicing regulator 2)
- Nr4a2 (nuclear receptor subfamily 4, group A, member 2)
- Pxdn (peroxidasin)
- Rps6ka3 (ribosomal protein S6 kinase A3)
- Snapc5 (small nuclear RNA activating complex, polypeptide 5)
- Tmem215 (transmembrane protein 215)
- Tsc22d2 (TSC22 domain family, member 2)
- Ube2g1 (ubiquitin-conjugating enzyme E2G 1)
